Organism: Drosophila melanogaster
Source: Alliance of Genome Resources disease annotations
Evidence codes: IEA electronic annotation

Associated genes (1):
- Galphao (G protein alpha subunit o): implicated, CEC (Gαo<G203R>) PMID:36206333; CEC (TI{TI}Gαo<47dsRed>) PMID:36206333 | implicated via orthology, IEA based on GNAO1 (Hsa), Gnao1 (Mmu), goa-1 (Cel)

Disease: developmental and epileptic encephalopathy 17
A developmental and epileptic encephalopathy characterized by onset in the first weeks or months of life of intractable seizures and very poor psychomotor development that has material basis in heterozygous mutation in the GNAO1 gene on chromosome 16q13.
Identifier: DOID:0080450
Synonyms: DEE17; early infantile epileptic encephalopathy 17; EIEE17
Parent terms: is a early infantile epileptic encephalopathy; is a autosomal dominant disease; is a developmental and epileptic encephalopathy
